Organism: Candida parapsilosis CDC317
Source: Gene Ontology annotations
Aspect: biological process
Evidence codes: IEA electronic annotation

Genes annotated directly (2):
- CPAR2_209180 (cleavage polyadenylation factor subunit): acts upstream of or within, IEA
- CPAR2_212050 (cleavage polyadenylation factor subunit): acts upstream of or within, IEA

Further genes annotated to more specific terms (3):
CPAR2_201220 CPAR2_303370 ESS1

GO term: mRNA 3'-end processing
Any process involved in forming the mature 3' end of an mRNA molecule.
Identifier: GO:0031124
Synonyms: mRNA 3' end processing
Parent terms: is a mRNA processing; is a RNA 3'-end processing
Child terms with annotated genes: co-transcriptional mRNA 3'-end processing, cleavage and polyadenylation pathway (5)
